# diadenosine triphosphate catabolic process

Organism: Candida parapsilosis CDC317
Source: Gene Ontology annotations
Aspect: biological process
Evidence codes: IEA electronic annotation

The chemical reactions and pathways resulting in the breakdown of diadenosine triphosphate, a derivative of the nucleoside adenosine with three phosphate groups attached.

Genes annotated directly (1):
- HNT2 (bis(5'-adenosyl)-triphosphatase): acts upstream of or within, IEA

Identifier: GO:0015964
Synonyms: diadenosine triphosphate breakdown; diadenosine triphosphate catabolism; diadenosine triphosphate degradation
Parent terms: is a diadenosine polyphosphate catabolic process
